G protein-coupled receptor activity involved in regulation of postsynaptic membrane potential
Xenopus tropicalis, Gene Ontology annotations

A G protein-coupled receptor activity occurring in the postsynaptic membrane that is part of a GPCR signaling pathway that positively regulates ion channel activity in the postsynaptic membrane.

Identifier: GO:0099530
Synonyms: G-protein coupled receptor activity involved in regulation of postsynaptic membrane potential
Parent terms: is a G protein-coupled receptor activity
Aspect: molecular function
Evidence codes: IBA biological aspect of ancestor

Genes annotated directly (2):
- grm1 (glutamate receptor, metabotropic 1): enables, IBA
- grm5 (glutamate receptor, metabotropic 5): enables, IBA
